protein dephosphorylation
Xenopus laevis, Gene Ontology annotations

The process of removing one or more phosphoric residues from a protein.

Identifier: GO:0006470
Synonyms: protein amino acid dephosphorylation
Parent terms: is a dephosphorylation; is a protein modification process
Child terms with annotated genes: peptidyl-tyrosine dephosphorylation (1); peptidyl-threonine dephosphorylation (1); peptidyl-serine dephosphorylation (2)
Aspect: biological process
Evidence codes: IDA direct assay; ISS sequence or structural similarity

Genes annotated directly (4):
- dusp29.S (dual specificity phosphatase 29 S homeolog): acts upstream of or within, ISS
- ppp1cc.L (protein phosphatase 1, catalytic subunit, gamma isozyme L homeolog): acts upstream of or within, IDA PMID:17448463
- ppp1cc.S (protein phosphatase 1, catalytic subunit, gamma isozyme S homeolog): acts upstream of or within, ISS
- pten.L (phosphatase and tensin homolog L homeolog): acts upstream of or within, ISS

Further genes annotated to more specific terms (2):
dusp1.L, dusp1.S
